Organism: Macaca mulatta
Source: Gene Ontology annotations
Aspect: cellular component
Evidence codes: IEA electronic annotation

Genes annotated directly (1):
- AQP8 (aquaporin 8): located in, IEA

GO term: intracellular canaliculus
An apical plasma membrane part that forms a narrow enfolded luminal membrane channel, lined with numerous microvilli, that appears to extend into the cytoplasm of the cell. A specialized network of intracellular canaliculi is a characteristic feature of parietal cells of the gastric mucosa in vertebrates.
Identifier: GO:0046691
Synonyms: canalicular membrane
Parent terms: is a cellular anatomical structure; part of apical plasma membrane
